Factor: TP53BP1 (tumor protein p53 binding protein 1) (part 1 of 6)
Species: Homo sapiens
Database: GTRD 20.06
Method: at least one ChIP-seq meta-cluster of the factor in the promoter, -1000 to +100 bp from the transcription start site

Bound genes (16159):
A1BG, A1BG-AS1, A2M, A2M-AS1, AAAS, AACS, AADAT, AAGAB, AAK1, AAMDC, AAMP, AANAT, AAR2, AARD, AARS1, AARS2, AARSD1, AASDH, AASDHPPT, AATF, ABAT, ABCA1, ABCA11P, ABCA17P, ABCA2,
ABCA3, ABCA5, ABCA7, ABCB10, ABCB4, ABCB6, ABCB7, ABCB8, ABCB9, ABCC1, ABCC10, ABCC4, ABCC5, ABCC9, ABCD1, ABCD3, ABCD4, ABCE1, ABCF1, ABCF2, ABCF3, ABCG1, ABCG2, ABHD1, ABHD10,
ABHD11, ABHD12, ABHD12B, ABHD13, ABHD14A, ABHD14A-ACY1, ABHD14B, ABHD16A, ABHD17A, ABHD17B, ABHD17C, ABHD18, ABHD2, ABHD3, ABHD4, ABHD5, ABHD6, ABHD8, ABI1, ABI2, ABITRAM, ABL1, ABL2, ABLIM1, ABLIM2,
ABO, ABR, ABRACL, ABRAXAS1, ABRAXAS2, ABT1, ABTB1, ABTB2, ABTB3, AC001226.1, AC002310.2, AC002310.4, AC002456.1, AC002470.1, AC003102.1, AC003982.1, AC003991.1, AC004156.1, AC004522.3, AC004706.1, AC004771.3, AC004771.4, AC004803.1, AC004825.2, AC004839.2,
AC004895.1, AC004908.2, AC005224.1, AC005225.2, AC005229.4, AC005288.1, AC005332.1, AC005332.4, AC005342.1, AC005486.1, AC005523.1, AC005537.1, AC005540.1, AC005597.1, AC005614.1, AC005618.1, AC005625.1, AC005696.1, AC005759.1, AC005779.2, AC005786.2, AC005837.4, AC006026.3, AC006058.3, AC006115.1,
AC006116.9, AC006213.2, AC006238.1, AC006483.2, AC006511.4, AC006581.2, AC006974.2, AC007029.1, AC007250.1, AC007493.2, AC007563.2, AC007637.1, AC007663.3, AC007686.3, AC007834.1, AC007881.3, AC008060.2, AC008115.1, AC008403.3, AC008438.2, AC008443.3, AC008543.5, AC008572.1, AC008608.2, AC008622.2,
AC008655.2, AC008686.1, AC008734.2, AC008735.2, AC008763.1, AC008764.6, AC008875.1, AC008897.2, AC009065.1, AC009065.7, AC009088.3, AC009097.4, AC009118.2, AC009126.1, AC009133.2, AC009133.4, AC009163.7, AC009309.1, AC009403.2, AC009446.1, AC009495.3, AC009511.1, AC009560.1, AC009570.1, AC009812.1,
AC009961.1, AC010198.1, AC010271.2, AC010319.3, AC010325.2, AC010336.1, AC010336.3, AC010487.3, AC010504.1, AC010654.1, AC010719.1, AC010729.2, AC010735.2, AC010761.2, AC010761.5, AC010913.1, AC010973.2, AC010997.3, AC011445.2, AC011466.1, AC011468.5, AC011481.1, AC011495.3, AC011498.1, AC011815.1,
AC011815.2, AC012150.1, AC012306.2, AC012313.7, AC012313.9, AC012358.3, AC012363.1, AC012368.1, AC012485.1, AC012508.1, AC012508.2, AC012615.1, AC013394.1, AC013480.1, AC013565.3, AC013726.1, AC015726.2, AC015795.1, AC015802.4, AC015813.1, AC015849.2, AC015912.3, AC016027.1, AC016257.1, AC016405.2,
AC016700.3, AC016737.2, AC016738.1, AC016747.3, AC016773.1, AC016876.3, AC017083.1, AC017100.1, AC018653.1, AC018730.1, AC018761.2, AC018926.2, AC019131.1, AC019257.2, AC020656.2, AC020658.4, AC020659.2, AC020765.2, AC020910.5, AC020922.4, AC020978.4, AC021016.3, AC021188.1, AC021491.1, AC021549.1,
AC022007.1, AC022034.3, AC022098.2, AC022098.4, AC022113.1, AC022140.1, AC022154.1, AC022201.2, AC022364.1, AC022509.3, AC022509.4, AC022613.2, AC022916.1, AC023034.1, AC023137.1, AC023310.4, AC023509.3, AC023790.2, AC023794.5, AC024267.6, AC024575.1, AC025031.4, AC025262.1, AC025287.2, AC025576.1,
AC025580.3, AC025766.1, AC025810.1, AC026191.1, AC026202.2, AC026458.2, AC026471.1, AC026471.3, AC026471.4, AC026691.1, AC026770.1, AC026803.2, AC027031.2, AC027307.1, AC027644.3, AC034102.3, AC034198.2, AC040914.1, AC040934.1, AC040977.1, AC048341.2, AC051619.8, AC053503.5, AC063977.6, AC064801.1,
AC064836.3, AC067750.1, AC067930.1, AC068025.1, AC068205.2, AC068473.5, AC068580.1, AC068724.1, AC068831.6, AC068987.2, AC069114.1, AC069148.1, AC069185.1, AC069213.1, AC073046.1, AC073050.1, AC073263.2, AC073314.1, AC073343.2, AC073389.1, AC073508.3, AC073842.1, AC073842.2, AC073896.4, AC073957.1,
AC074032.1, AC074044.1, AC074050.2, AC074099.1, AC074135.1, AC074135.2, AC074212.1, AC078802.1, AC078846.1, AC078883.2, AC079174.1, AC079305.1, AC079305.3, AC079313.2, AC079336.1, AC079447.1, AC079610.1, AC079790.1, AC079834.2, AC080013.5, AC083843.2, AC083880.1, AC084018.1, AC084018.2, AC084082.1,
AC084125.1, AC084211.1, AC087239.1, AC087289.2, AC087388.1, AC087623.2, AC087752.3, AC090115.1, AC090360.1, AC090527.3, AC090607.5, AC090617.1, AC090630.1, AC090826.2, AC090844.2, AC090912.1, AC090970.2, AC090983.1, AC091045.1, AC091212.1, AC091271.1, AC092117.1, AC092119.3, AC092143.2, AC092171.4,
AC092279.1, AC092295.1, AC092535.4, AC092667.1, AC092720.1, AC092807.3, AC092944.1, AC093152.1, AC093249.2, AC093503.1, AC093503.2, AC093512.1, AC096649.1, AC097532.2, AC098828.2, AC098850.2, AC098934.4, AC099343.2, AC099811.5, AC100778.2, AC100778.3, AC100793.2, AC100835.1, AC103591.3, AC103724.3,
AC103952.1, AC104123.1, AC104187.1, AC104461.1, AC104472.1, AC104506.1, AC104564.2, AC104564.3, AC104662.2, AC104985.1, AC105137.2, AC105935.1, AC106028.2, AC106028.5, AC106739.1, AC106789.1, AC106875.2, AC107373.2, AC108025.1, AC108142.1, AC110285.6, AC110769.2, AC112176.1, AC112220.2, AC112236.2,
AC112907.1, AC112907.3, AC113391.2, AC114271.1, AC114488.3, AC114803.1, AC114956.1, AC114956.3, AC116036.2, AC116351.2, AC117383.1, AC117394.2, AC118553.1, AC119427.1, AC120024.1, AC120498.9, AC121757.1, AC121761.2, AC125494.1, AC126177.3, AC126763.1, AC126773.6, AC127002.2, AC128709.1, AC130343.2,
AC131235.3, AC132872.1, AC133550.3, AC133552.5, AC134043.2, AC134349.1, AC134682.1, AC134772.1, AC135048.3, AC135050.5, AC135178.4, AC136475.4, AC137590.2, AC137630.3, AC137834.2, AC138207.4, AC138904.3, AC139149.1, AC139530.1, AC142472.1, AC144450.1, AC145124.1, AC145207.2, AC145285.3, AC145285.6,
AC147067.1, AC211433.2, AC211476.2, AC231533.1, AC233280.1, AC233992.3, AC239799.1, AC239868.3, AC242426.2, AC242426.3, AC242988.1, AC243547.2, AC243571.2, AC243585.2, AC243829.1, AC244453.2, AC244517.11, AC245014.1, AC245014.3, AC245052.1, AC245140.2, AC245884.1, AC245884.9, AC246785.3, AC254629.1,
ACAA1, ACAA2, ACACA, ACACB, ACAD10, ACAD11, ACAD8, ACAD9, ACADL, ACADM, ACADS, ACADSB, ACADVL, ACAP1, ACAP2, ACAP3, ACAT1, ACAT2, ACBD3, ACBD4, ACBD5, ACBD7, ACCS, ACD, ACE,
ACER2, ACER3, ACIN1, ACKR2, ACLY, ACO1, ACO2, ACOT11, ACOT13, ACOT2, ACOT7, ACOT8, ACOT9, ACOX1, ACOX3, ACOXL, ACP1, ACP2, ACP6, ACRBP, ACSBG1, ACSF3, ACSL1, ACSL3, ACSL4,
ACSL6-AS1, ACSS2, ACSS3, ACTB, ACTG1, ACTG1P25, ACTL6A, ACTMAP, ACTN1, ACTN1-DT, ACTN2, ACTN3, ACTN4, ACTR10, ACTR1A, ACTR1B, ACTR2, ACTR3, ACTR3B, ACTR5, ACTR6, ACTR8, ACVR1, ACVR1B, ACVR2A,
ACVR2B, ACVR2B-AS1, ACY1, ACYP1, ACYP2, AD000671.3, ADA, ADA2, ADAM10, ADAM11, ADAM15, ADAM17, ADAM19, ADAM22, ADAM23, ADAM29, ADAM33, ADAM9, ADAMTS1, ADAMTS10, ADAMTS12, ADAMTS14, ADAMTS15, ADAMTS16, ADAMTS16-DT,
ADAMTS17, ADAMTS19, ADAMTS20, ADAMTS3, ADAMTS4, ADAMTS5, ADAMTS6, ADAMTS7, ADAMTS9, ADAMTSL1, ADAMTSL3, ADAMTSL5, ADAP1, ADAP2, ADAR, ADARB1, ADARB2, ADAT1, ADAT2, ADAT3, ADCK1, ADCK2, ADCK5, ADCY1, ADCY3,
ADCY6, ADCY6-DT, ADCY7, ADCY8, ADCY9, ADCYAP1R1, ADD1, ADD2, ADD3, ADD3-AS1, ADGRA2, ADGRA3, ADGRA3P1, ADGRB3, ADGRE2, ADGRE3, ADGRF3, ADGRL1-AS1, ADGRL2, ADGRL3, ADGRL4, ADGRV1, ADH5, ADHFE1, ADI1,
ADIPOR1, ADIPOR2, ADISSP, ADK, ADM, ADM2, ADNP, ADNP-AS1, ADNP2, ADO, ADORA1, ADPGK, ADPRH, ADPRM, ADPRS, ADRA1D, ADRA2A, ADRA2B, ADRA2C, ADRM1, ADSL, ADSS1, ADSS2, AEBP1, AEBP2,
AEN, AF106564.1, AF111167.1, AF111169.1, AF111169.2, AF129075.2, AF129408.1, AF131215.2, AF213884.3, AFAP1L1, AFDN, AFF1, AFF3, AFF4, AFF4-DT, AFG1L, AFG2A, AFG2B, AFG3L1P, AFG3L2, AFMID, AFTPH, AGA, AGA-DT, AGAP1,
AGAP2-AS1, AGAP3, AGBL2, AGBL3, AGBL4, AGBL4-AS1, AGBL5, AGBL5-AS1, AGER, AGFG1, AGFG2, AGGF1, AGK, AGK-DT, AGL, AGO1, AGO2, AGO3, AGO4, AGPAT1, AGPAT2, AGPAT3, AGPAT4, AGPAT5, AGPS,
AGPS-DT, AGRN, AGTPBP1, AGTR1, AHCTF1, AHCY, AHCYL1, AHCYL2, AHDC1, AHI1, AHI1-DT, AHNAK, AHNAK2, AHR, AHSA1, AHSA2P, AIDA, AIF1L, AIFM1, AIG1, AIMP1, AIMP2, AIP, AIRIM, AJUBA,
AK1, AK2, AK3, AK4, AK6, AK7, AK9, AKAP1, AKAP1-DT, AKAP10, AKAP11, AKAP12, AKAP13, AKAP17A, AKAP2, AKAP3, AKAP5, AKAP7, AKAP8, AKAP8L, AKAP9, AKIP1, AKIRIN1, AKIRIN2, AKNA,
AKR1A1, AKR1B1, AKR1D1, AKR7A2, AKT1, AKT1S1, AKT2, AKT3, AKTIP, AL008635.1, AL008718.2, AL020996.1, AL020997.2, AL021878.2, AL022157.1, AL022313.2, AL023581.1, AL023803.3, AL023806.1, AL031432.3, AL031665.2, AL031775.1, AL031848.2, AL033528.2, AL034428.1,
AL034548.1, AL035420.3, AL035425.2, AL035427.1, AL035701.1, AL049597.2, AL049612.1, AL049780.2, AL049796.1, AL049874.3, AL080276.2, AL109614.1, AL109811.4, AL109976.1, AL117332.1, AL117335.1, AL117379.1, AL118522.1, AL118558.3, AL121578.3, AL121761.1, AL121820.2, AL121906.1, AL121944.1, AL132857.1,
AL133346.1, AL133387.1, AL133396.2, AL133551.1, AL135905.1, AL135999.3, AL136131.3, AL136172.1, AL136301.1, AL136307.1, AL136309.4, AL136361.1, AL136982.7, AL136984.1, AL137009.1, AL137060.3, AL137798.1, AL137802.2, AL137856.1, AL138762.1, AL138767.1, AL138831.1, AL138831.2, AL138895.1, AL138966.2,
AL138995.1, AL139035.1, AL139099.1, AL139099.4, AL139123.1, AL139246.5, AL139286.2, AL139288.1, AL139384.2, AL139412.1, AL139424.1, AL157400.5, AL157813.1, AL157888.1, AL157904.1, AL158151.3, AL158152.2, AL158835.2, AL160291.1, AL160313.1, AL160411.1, AL161668.1, AL161669.3, AL161729.1, AL161756.1,
AL161772.1, AL161937.1, AL161938.1, AL162171.1, AL162311.3, AL162386.2, AL162412.1, AL353622.2, AL353708.1, AL353732.1, AL353771.1, AL353801.3, AL353803.4, AL354811.1, AL354892.1, AL354919.2, AL355001.2, AL355482.1, AL356441.1, AL356488.2, AL356652.1, AL357078.1, AL357314.1, AL358472.4, AL358473.1,
AL358933.1, AL359091.3, AL359182.1, AL359258.2, AL359397.1, AL359711.2, AL359764.1, AL359878.1, AL360012.1, AL365295.1, AL365436.2, AL390866.1, AL391069.3, AL391262.1, AL391834.2, AL392023.1, AL392046.1, AL392172.1, AL442128.2, AL445248.1, AL445490.1, AL445645.1, AL445685.1, AL449266.1, AL450344.3,
AL450992.1, AL451007.2, AL451069.2, AL451085.1, AL512288.1, AL512310.9, AL512598.1, AL512604.3, AL513211.1, AL513320.1, AL589843.1, AL590705.1, AL590714.1, AL590787.1, AL591845.1, AL592071.1, AL592166.1, AL592295.4, AL592424.1, AL592494.2, AL596094.1, AL627171.1, AL645608.1, AL645939.4, AL645941.1,
AL645941.3, AL691403.2, AL691432.2, AL691482.3, AL691515.2, AL731577.2, AL732314.6, AL807752.3, ALAD, ALAS1, ALCAM, ALDH16A1, ALDH18A1, ALDH1B1, ALDH1L1, ALDH1L2, ALDH2, ALDH3A1, ALDH3A2, ALDH4A1, ALDH5A1, ALDH6A1, ALDH7A1, ALDH9A1, ALDOA,
ALDOC, ALG1, ALG10, ALG10B, ALG11, ALG12, ALG13, ALG14, ALG1L9P, ALG2, ALG3, ALG5, ALG6, ALG8, ALG9, ALKAL1, ALKBH1, ALKBH2, ALKBH3, ALKBH4, ALKBH5, ALKBH6, ALKBH7, ALMS1, ALOX12,
ALOX12P2, ALPK2, ALPL, ALS2, ALX1, ALYREF, AMACR, AMBRA1, AMD1, AMDHD1, AMDHD2, AMER1, AMFR, AMIGO1, AMIGO2, AMIGO3, AMMECR1, AMMECR1L, AMN1, AMOT, AMOTL1, AMOTL2, AMPD2, AMPD3, AMPH,
AMT, AMZ1, AMZ2, AMZ2P1, ANAPC1, ANAPC10, ANAPC11, ANAPC13, ANAPC15, ANAPC16, ANAPC2, ANAPC4, ANAPC5, ANAPC7, ANG, ANGEL1, ANGEL2, ANGPT1, ANGPTL1, ANGPTL2, ANGPTL4, ANGPTL6, ANK2, ANK3, ANKAR,
ANKDD1A, ANKDD1B, ANKEF1, ANKFY1, ANKHD1, ANKHD1-DT, ANKHD1-EIF4EBP3, ANKIB1, ANKK1, ANKLE1, ANKLE2, ANKMY1, ANKMY2, ANKRA2, ANKRD10, ANKRD11, ANKRD12, ANKRD13A, ANKRD13B, ANKRD13C, ANKRD13C-DT, ANKRD13D, ANKRD16, ANKRD17, ANKRD17-DT,
ANKRD18B, ANKRD23, ANKRD24, ANKRD26, ANKRD27, ANKRD28, ANKRD29, ANKRD31, ANKRD33B, ANKRD34A, ANKRD36, ANKRD36B, ANKRD36BP2, ANKRD36C, ANKRD37, ANKRD39, ANKRD40, ANKRD42, ANKRD42-DT, ANKRD46, ANKRD49, ANKRD50, ANKRD52, ANKRD54, ANKRD6,
ANKRD60, ANKRD9, ANKS1A, ANKS1B, ANKS3, ANKS6, ANKZF1, ANLN, ANO10, ANO2, ANO3, ANO6, ANO7, ANO8, ANOS1, ANP32A, ANP32B, ANP32E, ANPEP, ANTKMT, ANTXR1, ANTXR2, ANXA11, ANXA2, ANXA3,
ANXA4, ANXA5, ANXA6, ANXA7, ANXA9, AOPEP, AP000347.2, AP000350.5, AP000553.2, AP000640.1, AP000692.2, AP000769.2, AP000781.1, AP000842.1, AP000892.1, AP000894.4, AP000911.1, AP000936.1, AP001062.2, AP001107.3, AP001107.5, AP001160.2, AP001160.3, AP001172.1, AP001178.1,
AP001267.1, AP001267.2, AP001267.4, AP001269.4, AP001363.2, AP001412.1, AP001432.1, AP001437.1, AP001453.1, AP002433.1, AP002478.2, AP003068.1, AP003419.2, AP003680.1, AP003717.1, AP003900.1, AP004609.3, AP005328.1, AP005329.3, AP006287.2, AP1AR, AP1B1, AP1G1, AP1G2, AP1M1,
AP1M2, AP1S1, AP1S2, AP1S3, AP2A1, AP2A2, AP2B1, AP2M1, AP2S1, AP3B1, AP3B2, AP3D1, AP3M1, AP3M2, AP3S1, AP3S2, AP4B1, AP4E1, AP4M1, AP4S1, AP5B1, AP5M1, AP5S1, AP5Z1, APAF1,
APBA1, APBA2, APBA3, APBB1, APBB2, APBB3, APC, APC2, APCDD1, APEH, APEX1, APEX2, APH1B, API5, APIP, APLF, APLN, APLP1, APLP2, APMAP, APOB, APOBEC3B, APOBEC3C, APOBEC3D, APOBEC3F,
APOBEC3G, APOL2, APOL3, APOLD1, APOM, APOOL, APP, APP-DT, APPBP2, APPL1, APPL2, APRT, APTR, APTX, AQP11, AQP4, AQR, AR, ARAF, ARAP1, ARAP2, ARAP3, ARB2A, ARC, ARCN1,
AREL1, ARF1, ARF3, ARF4, ARF5, ARF6, ARFGAP1, ARFGAP2, ARFGAP3, ARFGEF1, ARFGEF1-DT, ARFGEF2, ARFGEF3, ARFIP1, ARFIP2, ARFRP1, ARG2, ARGLU1, ARHGAP1, ARHGAP10, ARHGAP11A, ARHGAP11B-DT, ARHGAP12, ARHGAP17, ARHGAP18,
ARHGAP19, ARHGAP19-SLIT1, ARHGAP20, ARHGAP21, ARHGAP23, ARHGAP24, ARHGAP25, ARHGAP26, ARHGAP27, ARHGAP28, ARHGAP29, ARHGAP29-AS1, ARHGAP31, ARHGAP31-AS1, ARHGAP32, ARHGAP33, ARHGAP4, ARHGAP42, ARHGAP42-AS1, ARHGAP44, ARHGAP5, ARHGAP8, ARHGDIA, ARHGEF1, ARHGEF10,
ARHGEF11, ARHGEF12, ARHGEF17, ARHGEF18, ARHGEF19, ARHGEF2, ARHGEF2-AS2, ARHGEF25, ARHGEF26, ARHGEF26-AS1, ARHGEF3, ARHGEF37, ARHGEF39, ARHGEF4, ARHGEF4-AS1, ARHGEF40, ARHGEF6, ARHGEF7, ARHGEF9, ARID1A, ARID1B, ARID2, ARID3A, ARID3B, ARID4A,
ARID4B, ARID5A, ARID5B, ARIH1, ARIH2, ARK2C, ARK2N, ARL1, ARL11, ARL13B, ARL14EP, ARL15, ARL16, ARL2, ARL2-SNX15, ARL2BP, ARL3, ARL4A, ARL4C, ARL4D, ARL5A, ARL5B, ARL6, ARL6IP1, ARL6IP6,
ARL8A, ARL8B, ARMC1, ARMC10, ARMC2, ARMC3, ARMC5, ARMC6, ARMC7, ARMC8, ARMC9, ARMCX1, ARMCX2, ARMCX3, ARMCX4, ARMCX5, ARMCX5-GPRASP2, ARMCX6, ARMH1, ARMH3, ARMH4, ARNT, ARNT2, ARNT2-DT, ARPC1A,
ARPC1B, ARPC2, ARPC3, ARPC4, ARPC4-TTLL3, ARPC5, ARPC5L, ARPIN, ARPIN-AP3S2, ARPP19, ARRB2, ARRDC1, ARRDC1-AS1, ARRDC2, ARRDC3, ARRDC3-AS1, ARRDC4, ARSA, ARSD, ARSG, ARSI, ARSJ, ARSK, ARSL, ART5,
ARV1, ARVCF, AS3MT, ASAH1, ASAH2B, ASAP1, ASAP3, ASB1, ASB13, ASB16-AS1, ASB6, ASB7, ASB8, ASCC1, ASCC2, ASCC3, ASCL1, ASF1A, ASF1B, ASGR1, ASH1L, ASH2L, ASIC1, ASIC2, ASIC3,
ASL, ASNS, ASNSD1, ASPH, ASPHD1, ASPHD2, ASPM, ASPNAT, ASPSCR1, ASRGL1, ASS1, ASTE1, ASTN1, ASTN2, ASXL1, ASXL2, ASXL3, ATAD1, ATAD2, ATAD2B, ATAD3A, ATAD3B, ATAD5, ATAT1, ATCAY,
ATE1, ATF1, ATF2, ATF3, ATF4, ATF5, ATF6, ATF6-DT, ATF6B, ATF7, ATF7-NPFF, ATF7IP, ATF7IP2, ATG10, ATG101, ATG12, ATG13, ATG14, ATG16L1, ATG16L2, ATG2A, ATG3, ATG4A, ATG4B, ATG4C,
ATG4D, ATG5, ATG7, ATG9A, ATIC, ATL1, ATL2, ATL3, ATM, ATMIN, ATN1, ATOSA, ATOSB, ATOX1, ATP10D, ATP11A, ATP11B, ATP11C, ATP12A, ATP13A1, ATP13A2, ATP13A3, ATP13A4, ATP1A1, ATP1A1-AS1,
ATP1A2, ATP1A3, ATP1B1, ATP1B2, ATP1B3, ATP23, ATP2A1, ATP2A1-AS1, ATP2A2, ATP2A3, ATP2B1, ATP2B1-AS1, ATP2B4, ATP2C1, ATP2C2, ATP4A, ATP5F1A, ATP5F1B, ATP5F1C, ATP5F1D, ATP5F1E, ATP5IF1, ATP5MC1, ATP5MC2, ATP5MC3,
ATP5ME, ATP5MF, ATP5MF-PTCD1, ATP5MG, ATP5MJ, ATP5MK, ATP5PB, ATP5PD, ATP5PF, ATP5PO, ATP6AP1, ATP6AP1-DT, ATP6AP2, ATP6V0A1, ATP6V0A2, ATP6V0A4, ATP6V0B, ATP6V0C, ATP6V0D1, ATP6V0D1-DT, ATP6V0E1, ATP6V0E2, ATP6V0E2-AS1, ATP6V1B2, ATP6V1C1,
ATP6V1D, ATP6V1E1, ATP6V1E2, ATP6V1F, ATP6V1G1, ATP6V1G2, ATP6V1H, ATP7A, ATP7B, ATP8A1, ATP8A2, ATP8B1, ATP8B1-AS1, ATP8B2, ATP8B5P, ATP9B, ATPAF1, ATPAF2, ATPSCKMT, ATR, ATRAID, ATRN, ATRNL1, ATRX, ATXN1,
ATXN10, ATXN1L, ATXN2, ATXN2-AS, ATXN2L, ATXN3, ATXN7, ATXN7L1, ATXN7L2, ATXN7L3, ATXN7L3B, AUH, AUNIP, AUP1, AURKA, AURKAIP1, AURKB, AURKC, AUTS2, AVEN, AVL9, AVPI1, AVPR1B, AVPR1B-DT, AXDND1,
AXIN1, AXIN2, AXL, AZI2, AZIN1, AZIN2, B2M, B3GALNT1, B3GALNT2, B3GALT2, B3GALT4, B3GALT5, B3GALT5-AS1, B3GALT6, B3GALT9, B3GAT1, B3GAT3, B3GLCT, B3GNT2, B3GNT4, B3GNT5, B3GNT8, B4GALNT1, B4GALNT3, B4GALNT4,
B4GALT1, B4GALT1-AS1, B4GALT2, B4GALT3, B4GALT4, B4GALT5, B4GALT6, B4GALT7, B4GAT1, B4GAT1-DT, B9D1, B9D2, BAALC, BABAM1, BABAM2, BACC1, BACE1, BACE2, BACH2, BAD, BAG1, BAG2, BAG3, BAG4, BAG5,
BAG6, BAHCC1, BAHD1, BAIAP2, BAIAP2-DT, BAIAP2L1, BAIAP3, BAK1, BAMBI, BANF1, BANP, BAP1, BARD1, BASP1, BASP1-AS1, BATF2, BAX, BAZ1A, BAZ1A-AS1, BAZ1B, BAZ2A, BAZ2B, BBC3, BBIP1, BBLN,
BBOF1, BBOX1-AS1, BBS1, BBS10, BBS12, BBS2, BBS4, BBS5, BBS7, BBS7-DT, BBS9, BBX, BCAM, BCAP29, BCAP31, BCAR1, BCAR3, BCAS2, BCAS3, BCAS4, BCAT1, BCAT2, BCCIP, BCDIN3D, BCDIN3D-AS1,
BCHE, BCKDHA, BCKDHB, BCKDK, BCL10, BCL11A, BCL11B, BCL2, BCL2L1, BCL2L11, BCL2L12, BCL2L13, BCL2L2, BCL2L2-PABPN1, BCL3, BCL6, BCL6B, BCL7A, BCL7B, BCL7C, BCL9, BCL9L, BCLAF1, BCOR, BCORL1,
BCR, BCRP2, BCRP8, BCS1L, BCYRN1, BDH1, BDH2, BDKRB2, BDNF, BDNF-AS, BDP1, BECN1, BEND3, BEND4, BEND5, BEND6, BET1, BET1L, BEX1, BEX2, BEX3, BEX4, BEX5, BFAR, BFSP1,
BGN, BHLHE40, BHLHE41, BICC1, BICD1, BICD2, BICDL1, BICDL2, BICRA, BICRA-AS2, BICRAL, BIN1, BIN3, BIRC2, BIRC5, BIRC6, BIVM, BKGD, BLCAP, BLM, BLMH, BLOC1S1, BLOC1S2, BLOC1S3, BLOC1S5,
BLOC1S5-TXNDC5, BLOC1S6, BLTP1, BLTP2, BLTP3A, BLTP3B, BLTP3B-DT, BLVRA, BLVRB, BLZF1, BMAL1, BMAL2, BMERB1, BMI1, BMP1, BMP2K, BMP2K-DT, BMP4, BMP6, BMPR1A, BMPR1B, BMPR2, BMS1, BMS1P4, BMS1P4-AGAP5,
BNC2, BNIP1, BNIP2, BNIP3, BNIP3L, BOC, BOD1, BOD1L1, BOK, BOLA1, BOLA2P3, BOLA3, BOLA3-DT, BOP1, BORA, BORCS5, BORCS7, BORCS8, BPGM, BPHL, BPNT1, BPNT2, BPTF, BRAF, BRAP,
BRAT1, BRCA1, BRCA2, BRCC3, BRD1, BRD10, BRD2, BRD3, BRD3OS, BRD4, BRD7, BRD8, BRD9, BRD9P1, BRF1, BRF2, BRI3, BRI3BP, BRICD5, BRINP1, BRINP2, BRINP3, BRINP3-DT, BRIP1, BRIX1,
BRK1, BRME1, BRMS1, BRMS1L, BROX, BRPF1, BRPF3, BRSK2, BRWD1, BRWD3, BSCL2, BSDC1, BSG, BSN, BSN-DT, BSPRY, BST1, BTAF1, BTBD1, BTBD10, BTBD19, BTBD2, BTBD3, BTBD6, BTBD7,
BTBD8, BTBD9, BTD, BTF3, BTF3L4, BTG1, BTG2, BTG2-DT, BTG3, BTG3-AS1, BTG4, BTK, BTN2A1, BTN2A2, BTN2A3P, BTN3A1, BTN3A2, BTNL12P, BTRC, BUB1, BUB1B, BUB3, BUD13, BUD13-DT, BUD23,
BUD31, BX255925.1, BX284668.6, BX323046.1, BYSL, BZW1, BZW1-AS1, BZW2, C10orf105, C10orf143, C10orf53, C10orf67, C10orf67-AS1, C10orf88, C10orf95-AS1, C11orf24, C11orf58, C11orf65, C11orf68, C11orf71, C11orf91, C11orf96, C11orf98, C12orf43, C12orf57,
C12orf60, C12orf75, C12orf76, C14orf119, C14orf132, C14orf39, C14orf93, C15orf40, C15orf61, C16orf46, C16orf95, C16orf95-DT, C17orf100, C17orf113, C17orf114, C17orf58, C17orf67, C17orf75, C18orf32, C18orf54, C19orf12, C19orf25, C19orf38, C19orf44, C19orf47,
C19orf48P, C19orf53, C19orf73, C19orf81, C1D, C1GALT1, C1GALT1C1, C1orf116, C1orf122, C1orf159, C1orf167, C1orf174, C1orf198, C1orf21, C1orf21-DT, C1orf216, C1orf220, C1orf35, C1orf50, C1orf52, C1orf53, C1orf54, C1orf56, C1orf74, C1orf87,
C1orf94, C1QBP, C1QL1, C1QL2, C1QTNF2, C1QTNF3, C1QTNF5, C1QTNF6, C1RL, C1RL-AS1, C1S, C2, C20orf96, C21orf58, C21orf91, C22orf23, C22orf39, C22orf46P, C2CD2, C2CD2L, C2CD3, C2CD4A, C2CD4B, C2CD5, C2orf15,
C2orf42, C2orf68, C2orf69, C2orf72, C2orf76, C2orf80, C2orf92, C3orf18, C3orf38, C3orf52, C3orf70, C4BPB, C4orf33, C4orf36, C4orf46, C5orf15, C5orf22, C5orf24, C5orf34, C5orf52, C6orf120, C6orf132, C6orf141, C6orf47, C6orf52,
C6orf58, C6orf62, C7orf25, C8G, C8orf33, C8orf44, C8orf48, C8orf58, C8orf76, C8orf82, C8orf88, C9, C9orf163, C9orf40, C9orf43, C9orf47, C9orf72, C9orf78, C9orf85, CA11, CA12, CA13, CA14, CA2, CA5BP1,
CA8, CA9, CAAP1, CAB39, CAB39L, CABCOCO1, CABIN1, CABLES1, CABLES2, CABYR, CACFD1, CACHD1, CACNA1A, CACNA1B, CACNA1D, CACNA1E, CACNA1G, CACNA1H, CACNA2D1, CACNA2D2, CACNA2D4, CACNB1, CACNB2, CACNB3, CACNB4,
CACNG4, CACNG6, CACNG7, CACTIN, CACTIN-AS1, CACUL1, CACYBP, CADM1, CADM2, CADM3, CADM4, CADPS, CADPS2, CAGE1, CALB1, CALB2, CALCB, CALCOCO1, CALCOCO2, CALCRL, CALD1, CALHM6, CALM1, CALM2, CALM3,
CALN1, CALR, CALR3, CALU, CAMK1, CAMK1D, CAMK1G, CAMK2D, CAMK2G, CAMK2N1, CAMK4, CAMKK1, CAMKK2, CAMKMT, CAMKV, CAMLG, CAMSAP1, CAMSAP2, CAMSAP3, CAMTA1, CAMTA2, CAND1, CAND2, CANT1, CANX,
CAP1, CAP1P2, CAP2, CAPG, CAPN1, CAPN1-AS1, CAPN10, CAPN10-DT, CAPN12, CAPN13, CAPN14, CAPN15, CAPN5, CAPN6, CAPN7, CAPNS1, CAPRIN1, CAPRIN2, CAPS2, CAPZA1, CAPZA2, CAPZB, CARD19, CARD8, CARF,
CARHSP1, CARHSP1-DT, CARM1, CARMIL1, CARMIL2, CARMIL3, CARNMT1, CARS1, CARS2, CASC2, CASC3, CASC9, CASD1, CASK, CASKIN1, CASKIN2, CASP2, CASP3, CASP4, CASP6, CASP7, CASP8, CASP8AP2, CASP9, CASR,
CAST, CASTOR1, CASTOR3P, CASZ1, CAT, CATIP-AS1, CATSPER2P1, CATSPERD, CATSPERE, CATSPERG, CATSPERQ, CATSPERT, CAV2, CAV2-DT, CAVIN3, CBARP, CBFA2T2, CBFB, CBL, CBLB, CBLC, CBLL1, CBLL1-AS1, CBLN1, CBLN3,
CBR1, CBR3-AS1, CBR4, CBX1, CBX2, CBX3, CBX3P2, CBX4, CBX5, CBX6, CBX7, CBX8, CBY1, CC2D1A, CC2D1B, CC2D2A, CC2D2B, CCAR1, CCAR2, CCDC102A, CCDC102B, CCDC106, CCDC107, CCDC110, CCDC112,
CCDC117, CCDC12, CCDC120, CCDC121, CCDC124, CCDC126, CCDC127, CCDC13, CCDC134, CCDC136, CCDC137, CCDC138, CCDC14, CCDC142, CCDC144NL, CCDC148, CCDC149, CCDC15, CCDC150, CCDC152, CCDC157, CCDC159, CCDC162P, CCDC163, CCDC167,
CCDC169, CCDC169-SOHLH2, CCDC171, CCDC172, CCDC174, CCDC175, CCDC178, CCDC18, CCDC180, CCDC181, CCDC183, CCDC184, CCDC186, CCDC190, CCDC191, CCDC192, CCDC194, CCDC22, CCDC24, CCDC25, CCDC28A, CCDC28A-AS1, CCDC28B, CCDC3, CCDC30,
CCDC32, CCDC33, CCDC34, CCDC38, CCDC39-AS1, CCDC40, CCDC43, CCDC47, CCDC51, CCDC57, CCDC59, CCDC6, CCDC61, CCDC62, CCDC63, CCDC66, CCDC69, CCDC7, CCDC71, CCDC71L, CCDC77, CCDC8, CCDC80, CCDC81, CCDC82,
CCDC83, CCDC85C, CCDC86, CCDC87, CCDC88A, CCDC88B, CCDC88C, CCDC88C-DT, CCDC9, CCDC90B, CCDC91, CCDC92, CCDC93, CCDC97, CCHCR1, CCL2, CCM2, CCM2L, CCN1, CCN2, CCNA2, CCNB1, CCNB2, CCNC, CCND1,
CCND2, CCND2-AS1, CCND3, CCNDBP1, CCNE1, CCNE2, CCNF, CCNG1, CCNG2, CCNH, CCNI, CCNJ, CCNJL, CCNK, CCNL1, CCNL2, CCNQ, CCNT1, CCNT2, CCNY, CCNYL1, CCPG1, CCS, CCSAP, CCSER1,
CCSER2, CCT2, CCT3, CCT4, CCT5, CCT6A, CCT6B, CCT6P1, CCT6P3, CCT7, CCT8, CCZ1, CCZ1B, CCZ1P1, CD101-AS1, CD109, CD109-AS1, CD164, CD164L2, CD200, CD24, CD27-AS1, CD274, CD276, CD2AP,
CD2BP2, CD300LG, CD320, CD4, CD40, CD44, CD46, CD47, CD55, CD58, CD59, CD63, CD63-AS1, CD68, CD70, CD72, CD74, CD81, CD82, CD83, CD99, CD99L2, CD99P1, CDADC1, CDAN1,
CDC123, CDC14A, CDC14B, CDC16, CDC20, CDC20-DT, CDC23, CDC25A, CDC25B, CDC25C, CDC26, CDC27, CDC34, CDC37, CDC37L1, CDC37L1-DT, CDC40, CDC42, CDC42BPA, CDC42BPB, CDC42BPG, CDC42EP1, CDC42EP2, CDC42EP3, CDC42EP4,
CDC42SE1, CDC42SE2, CDC45, CDC50A, CDC6, CDC7, CDC73, CDCA2, CDCA3, CDCA4, CDCA5, CDCA7, CDCA7L, CDCA8, CDCP1, CDH1, CDH10, CDH11, CDH12, CDH13-AS2, CDH2, CDH20, CDH23, CDH24, CDH3,
CDH4, CDH6, CDH7, CDH8, CDHR2, CDHR3, CDIN1, CDIP1, CDIPT, CDIPTOSP, CDK1, CDK10, CDK11A, CDK11B, CDK12, CDK13, CDK14, CDK16, CDK17, CDK18, CDK19, CDK2, CDK20, CDK2AP1, CDK2AP2,
CDK4, CDK5, CDK5R1, CDK5R2, CDK5RAP1, CDK5RAP2, CDK5RAP3, CDK6, CDK6-AS1, CDK7, CDK8, CDK9, CDKAL1, CDKL1, CDKL2, CDKL3, CDKL5, CDKN1A, CDKN1B, CDKN1C, CDKN2AIP, CDKN2B, CDKN2C, CDKN2D, CDKN3,
CDNF, CDO1, CDON, CDPF1, CDR2, CDR2-DT, CDR2L, CDRT15P3, CDS1, CDS2, CDT1, CDV3, CDYL, CEACAM16-AS1, CEBPA, CEBPA-DT, CEBPG, CEBPZ, CECR2, CECR3, CELF1, CELF2, CELF4, CELF5, CELF6,
CELSR1, CELSR2, CELSR3, CEMIP, CEMIP2, CEMP1, CENATAC, CEND1, CENPA, CENPB, CENPBD1P, CENPC, CENPE, CENPF, CENPH, CENPI, CENPK, CENPL, CENPM, CENPN, CENPO, CENPP, CENPQ, CENPS, CENPS-CORT,
CENPT, CENPU, CENPV, CENPVL3, CENPW, CENPX, CEP104, CEP112, CEP120, CEP128, CEP131, CEP135, CEP15, CEP152, CEP162, CEP164, CEP170, CEP170B, CEP19, CEP192, CEP20, CEP250, CEP290, CEP295, CEP350,
CEP41, CEP43, CEP44, CEP55, CEP57, CEP57L1, CEP63, CEP68, CEP70, CEP72, CEP76, CEP78, CEP83, CEP83-DT, CEP85, CEP85L, CEP89, CEP95, CEP97, CEPT1, CERCAM, CERK, CEROX1, CERS1, CERS4,
CERS5, CERS6, CERT1, CES2, CES3, CETN2, CETN3, CETN3-AS1, CFAP100, CFAP100-DT, CFAP119, CFAP144, CFAP161, CFAP184, CFAP20, CFAP206, CFAP20DC, CFAP210, CFAP221, CFAP251, CFAP263, CFAP298, CFAP298-TCP10L, CFAP300, CFAP36,
CFAP410, CFAP418, CFAP43, CFAP45, CFAP52, CFAP53, CFAP54, CFAP57, CFAP58, CFAP58-DT, CFAP68, CFAP69, CFAP70, CFAP74, CFAP90, CFAP91, CFAP92, CFAP96, CFAP97, CFDP1, CFL1, CFL1P1, CFL2, CFLAR, CFTR
